microRNA set: GO0007283 spermatogenesis
Species: Homo sapiens
Database: miEAA, miRWalk GO mature

microRNAs (171):
hsa-let-7a-5p, hsa-let-7b-5p, hsa-let-7c-5p, hsa-let-7d-5p, hsa-let-7e-5p, hsa-let-7g-5p, hsa-miR-1-3p, hsa-miR-100-5p, hsa-miR-101-3p, hsa-miR-103a-3p, hsa-miR-106a-5p, hsa-miR-106b-3p, hsa-miR-106b-5p, hsa-miR-10a-5p, hsa-miR-10b-5p, hsa-miR-122-5p, hsa-miR-1226-3p, hsa-miR-1229-3p, hsa-miR-124-3p, hsa-miR-1245a, hsa-miR-125b-5p, hsa-miR-126-3p, hsa-miR-1260b, hsa-miR-127-3p, hsa-miR-128-3p,
hsa-miR-129-5p, hsa-miR-1296-5p, hsa-miR-1301-3p, hsa-miR-1303, hsa-miR-130a-3p, hsa-miR-130b-3p, hsa-miR-130b-5p, hsa-miR-132-3p, hsa-miR-133a-3p, hsa-miR-133b, hsa-miR-138-5p, hsa-miR-143-3p, hsa-miR-144-3p, hsa-miR-145-5p, hsa-miR-146a-5p, hsa-miR-146b-5p, hsa-miR-148a-3p, hsa-miR-148b-3p, hsa-miR-149-3p, hsa-miR-149-5p, hsa-miR-151a-3p, hsa-miR-151a-5p, hsa-miR-155-5p, hsa-miR-15a-5p, hsa-miR-16-5p,
hsa-miR-17-5p, hsa-miR-181a-5p, hsa-miR-181b-5p, hsa-miR-181c-5p, hsa-miR-182-5p, hsa-miR-183-5p, hsa-miR-185-5p, hsa-miR-186-5p, hsa-miR-18a-3p, hsa-miR-18a-5p, hsa-miR-1914-3p, hsa-miR-192-5p, hsa-miR-193b-3p, hsa-miR-194-5p, hsa-miR-195-5p, hsa-miR-196a-5p, hsa-miR-197-3p, hsa-miR-199a-5p, hsa-miR-199b-5p, hsa-miR-19a-3p, hsa-miR-19b-3p, hsa-miR-200b-3p, hsa-miR-203a-3p, hsa-miR-204-5p, hsa-miR-205-5p,
hsa-miR-206, hsa-miR-20a-5p, hsa-miR-21-5p, hsa-miR-214-3p, hsa-miR-215-5p, hsa-miR-216a-5p, hsa-miR-217-5p, hsa-miR-22-3p, hsa-miR-221-3p, hsa-miR-222-3p, hsa-miR-223-3p, hsa-miR-23a-3p, hsa-miR-23b-3p, hsa-miR-24-3p, hsa-miR-25-3p, hsa-miR-26a-5p, hsa-miR-26b-5p, hsa-miR-27b-3p, hsa-miR-296-3p, hsa-miR-29a-3p, hsa-miR-29b-3p, hsa-miR-29c-3p, hsa-miR-301a-3p, hsa-miR-302b-3p, hsa-miR-302d-3p,
hsa-miR-30a-5p, hsa-miR-30b-5p, hsa-miR-30c-5p, hsa-miR-30d-5p, hsa-mir-31, hsa-miR-31-5p, hsa-miR-3176, hsa-miR-32-5p, hsa-miR-320a-3p, hsa-miR-324-3p, hsa-miR-324-5p, hsa-miR-326, hsa-miR-328-3p, hsa-miR-330-3p, hsa-miR-331-3p, hsa-miR-335-5p, hsa-miR-338-3p, hsa-miR-339-5p, hsa-miR-33a-5p, hsa-miR-340-5p, hsa-miR-342-3p, hsa-miR-346, hsa-miR-34a-5p, hsa-miR-34b-3p, hsa-miR-34c-5p,
hsa-miR-362-3p, hsa-miR-369-5p, hsa-miR-373-3p, hsa-miR-374b-5p, hsa-miR-375-3p, hsa-miR-377-3p, hsa-miR-378a-3p, hsa-miR-378a-5p, hsa-miR-421, hsa-miR-423-3p, hsa-miR-423-5p, hsa-miR-424-5p, hsa-miR-449a, hsa-miR-449b-5p, hsa-miR-484, hsa-mir-491, hsa-miR-491-5p, hsa-miR-494-3p, hsa-miR-500a-5p, hsa-miR-503-5p, hsa-miR-504-5p, hsa-miR-505-5p, hsa-miR-532-3p, hsa-miR-590-3p, hsa-miR-615-3p,
hsa-miR-630, hsa-miR-652-3p, hsa-miR-7-5p, hsa-miR-744-3p, hsa-miR-744-5p, hsa-miR-760, hsa-miR-769-3p, hsa-miR-769-5p, hsa-miR-877-3p, hsa-miR-877-5p, hsa-miR-9-5p, hsa-miR-92a-3p, hsa-miR-92b-3p, hsa-miR-92b-5p, hsa-miR-93-3p, hsa-miR-93-5p, hsa-miR-935, hsa-miR-940, hsa-miR-96-5p, hsa-miR-98-5p, hsa-miR-99b-3p
